Organism: Xenopus tropicalis
Source: Gene Ontology annotations
Aspect: molecular function
Evidence codes: IBA biological aspect of ancestor; IEA electronic annotation

Genes annotated directly (1):
- dph7 (diphthamide biosynthesis 7): enables, IEA; IBA

GO term: diphthine methylesterase activity
Catalysis of the reaction: diphthine methyl ester + H2O = diphthine + H+ + methanol.
Identifier: GO:0061685
Parent terms: is a carboxylic ester hydrolase activity
